# ZNF181 (zinc finger protein 181)

Organism: Homo sapiens
Source: ChEA3 tissue library, colon
Content: genes co-expressed with the factor in samples of this tissue

Co-expressed genes (300):
CINP, DCUN1D1, METTL14, ELP4, MOB4, ELF2, ZNF226, MFSD8, RSBN1L, ZFP64, SLC25A53, CDKAL1, IMMP1L, DTD2, GATB, MED7, ZNF507, ZNF658, POMK, STAM2, DFFB, LIPT1, GPR34, RP11-849H4.2, ZNF346,
MANSC1, TMLHE, MMAA, SGK3, ST7L, NGLY1, OARD1, TUBGCP5, COPS5, ATF1, PCBD2, SOCS4, MORN2, ALG9, RBM7, TBC1D31, MKRN2OS, RNF146, STX17, GCFC2, TSLIG1, LINS1, MCEE, FSAF1, GTF2E1,
TENT2, SPRYD4, CMC1, PIBF1, IFT74, EFCAB11, ASCC1, ETFRF1, TBCK, SAR1B, HACE1, DOP1A, ANKAR, INTS4, AK9, RETREG3, TMED5, COMMD10, ARMCX5, TAMM41, FPGT, ORC3, PRORSD1P, SFXN5, NAALADL2,
DR1, MMACHC, ZSWIM1, TTC17, RP11-404P21.8, TRMT2B, ISCA1, RNPC3, GRHL2, IAH1, PPIL6, DENND10, RP11-244H3.4, SCFD2, BET1, OXNAD1, SLC39A11, NUDT16L2P, ATP7A, LLPH, ECD, SMIM19, TMEM69, ZCCHC10, HYKK,
INIP, TMEM217, ZNF606, SPRTN, NDUFAF6, ZFR, DHX35, ACADM, NSUN3, SLC38A6, STPG1, PIGN, CAAP1, ANKMY1, ARID4B, SDAD1, ARB2A, DDX20, ZBED5, RP11-104G3.7, PTPDC1, ALDH6A1, DPP8, RP11-77K12.1, EXOSC3,
CCDC7, SUGT1, SDHAF4, ZNHIT6, CCNT2, DNAJC24, ATXN1, DCAF6, ANAPC10, RNF14, HAUS2, NPHP3-ACAD11, WARS2, GALT, NDUFC2-KCTD14, PIAS1, CDC37L1, ABCC11, ZNF232, FRG1HP, HEMK2, CDH8, PKN2, TMEM230, EMC4,
RAD51B, PLPP6, PCTP, FERRY3, AC104532.2, ZNRF2, TRIP4, ATP23, METTL15, H2BC7, CACUL1, C12orf43, SPIDR, METTL5, RP11-255H23.2, ZNF649, TTC33, RPS27L, TTPA, COMMD9, C14orf119, ABHD13, CCDC159, COA5, C1orf52,
H2BC4, ERCC8, BLZF1, PSTK, C17orf75, RP11-286N22.8, RP11-80H5.5, ZNF321P, MRFAP1L1, PMF1-BGLAP, TRNT1, DTNBP1, ZNF767P, BOLA3, AP3S2, DNAJC19, PIK3R4, C1orf210, NMUR1, SLC35E2A, PDSS2, TMSB4XP4, CAMTA1, BBS1, GPR160,
ATP5PF, FARS2, PTGES3L, RP11-561C5.4, NR2C1, DYNLT2, NAA16, RP11-20I23.3, OSGEPL1, MTRR, LONRF3, TBC1D23, ZNG1F, ZNF577, POFUT3, HIBADH, NDUFA7, PTPN4, HERC2P4, ZBTB3, STAU2, NBR2, CISD1, RIT1, ISCA2,
PEX14, RP11-449H3.3, METTL2A, USP30, MTHFD2L, DMAC1, CUX1, AL358852.1, TCP11L1, DCAF4, WDSUB1, IL23R, PIGF, ZP3, DEPTOR, OTUB1, TTC9C, GPATCH2L, SDCCAG8, RP4-613B23.5, POU2F1, TIGD2, ZNF45, SOX30, COX6C,
SERF1B, RTRAF, FHIT, H2BC15, TCHP, GMCL1, BROX, MARCHF3, RP11-196G11.1, PLPBP, ALDH3A2, SPCS1, PRSS3, UEVLD, STX8, SUCLG1, BFAR, PEDS1, TTC5, PHC3, DNAJC15, PDCL3, DUS4L, ZNF396, MTERF1,
TMBIM4, ZNF576, NSRP1, SMIM15, CWC22, GPR39, PIGR, TMEM143, PSMD10, DNM3, ADGRF3, ABHD14B, GARIN5A, BLOC1S4, SIDT1, DNAI4, MPLKIP, ATG10, SMYD4, CHCHD5, HECTD2, MTRES1, CCL15-CCL14, MAT2B, NDUFB5
